Organism: Homo sapiens
Source: miEAA, MNDR precursor

microRNAs (12):
hsa-mir-451a hsa-mir-203a hsa-mir-664a hsa-mir-1184-1 hsa-mir-1972-1 hsa-mir-663a hsa-mir-486-1 hsa-mir-124-2 hsa-mir-371a hsa-mir-509-1 hsa-mir-124-3 hsa-mir-151a

microRNA set: Focal Epithelial Hyperplasia
